male gonad development
Bos taurus, Gene Ontology annotations

The process whose specific outcome is the progression of the male gonad over time, from its formation to the mature structure.

Identifier: GO:0008584
Synonyms: testicular development; testis development
Parent terms: is a gonad development; part of development of primary male sexual characteristics
Child terms with annotated genes: Leydig cell differentiation (1); Sertoli cell differentiation (4); seminiferous tubule development (1)
Aspect: biological process
Evidence codes: IBA biological aspect of ancestor; IEA electronic annotation; ISS sequence or structural similarity

Genes annotated directly (6):
- FSHR (follicle stimulating hormone receptor): involved in, IBA; IEA
- GATA3 (GATA binding protein 3): involved in, ISS
- INHBA (inhibin subunit beta A): involved in, ISS; IEA
- NR0B1 (nuclear receptor subfamily 0 group B member 1): involved in, IBA; IEA
- NR5A1 (nuclear receptor subfamily 5 group A member 1): involved in, ISS; IEA
- WNT5A (Wnt family member 5A): involved in, ISS; IEA

Genes annotated directly: involved in, IBA (19):
A0A3Q1LHS9 A0A3Q1LPJ9 ADAM18 ADAM2 ADAM3A C24H18orf63 G5E622 G5E6C5 LHCGR LOC100299732 LOC100847151 LOC101910148 LOC112442047 LOC112442048 LOC112445787 LOC112447767 SRD5A1 SRD5A2 UTS2R

Genes annotated directly: involved in, IEA (17):
- REN (renin)
- DNAAF11 (dynein axonemal assembly factor 11)
- GJA1 (gap junction protein alpha 1)
- GATA6 (GATA binding protein 6)
- SIX4 (SIX homeobox 4)
- COL9A3 (collagen type IX alpha 3 chain)
- WNT2B (Wnt family member 2B)
- NKX3-1 (NK3 homeobox 1)
- ZFP42 (ZFP42 zinc finger protein)
- TFAP2C (transcription factor AP-2 gamma)
- WNT4 (Wnt family member 4)
- LRP2 (LDL receptor related protein 2)
- GATA1 (GATA binding protein 1)
- ACE (angiotensin I converting enzyme)
- WT1 (WT1 transcription factor)
- GATA4 (GATA binding protein 4)
- SOX9 (SRY-box transcription factor 9)

Further genes annotated to more specific terms (6):
- AMH (anti-Mullerian hormone)
- DMRT1 (doublesex and mab-3 related transcription factor 1)
- RAB13 (RAB13, member RAS oncogene family)
- TCF21 (transcription factor 21)
- SCX (scleraxis bHLH transcription factor)
- ADGRG1 (adhesion G protein-coupled receptor G1)
